Gene list: TOP2B
Species: Homo sapiens
Database: Harmonizome dataset Pathway Commons Protein-Protein Interactions
Description: topoisomerase (DNA) II beta 180kDa. This gene encodes a DNA topoisomerase, an enzyme that controls and alters the topologic states of DNA during transcription. This nuclear enzyme is involved in processes such as chromosome condensation, chromatid separation, and the relief of torsional stress that occurs during DNA transcription and replication. It catalyzes the transient breaking and rejoining of two strands of duplex DNA which allows the strands to pass through one another, thus altering the topology of DNA. Two forms of this enzyme exist as likely products of a gene duplication event. The gene encoding this form, beta, is localized to chromosome 3 and the alpha form is localized to chromosome 17. The gene encoding this enzyme functions as the target for several anticancer agents and a variety of mutations in this gene have been associated with the development of drug resistance. Reduced activity of this enzyme may also play a role in ataxia-telangiectasia. Alternative splicing of this gene results in two transcript variants; however, the second variant has not yet been fully described. [provided by RefSeq, Jul 2008] (NCBI Entrez Gene Database, 7155)
Link: http://www.ncbi.nlm.nih.gov/gene/7155
Set type: interacting protein
Association: protein-protein associations from low-throughput or high-throughput protein-protein interaction data
Measurement: association by data aggregation

Genes (336):
ACSL4, ACTB, ACTC1, ACTL6A, ACTN1, ACTR2, ACTR3, AHNAK, AIFM1, AKAP8, ALKBH7, ANXA2, AP2M1, ARID1A, ARSB, ATAD3A, ATP5F1B, ATP9A, BAZ1B, BCLAF1, BECN1, BRCC3, BRI3BP, CALM1, CAPRIN1,
CAPZB, CD3E, CDC42EP1, CDK1, CHAF1A, CHD4, CLPB, CLTC, CSNK2B, CUL5, DBN1, DDX17, DDX18, DDX21, DDX27, DDX3X, DDX3Y, DDX5, DDX50, DDX54, DECR1, DEK, DFFA, DHX15, DHX30,
DHX9, DKC1, DNAH2, DNAJB11, EDARADD, EFTUD2, EIF3G, EIF4A1, EIF4G1, EIF4G3, EIF6, EMD, EP400, EPB41L5, EPPK1, ERG, ESR1, EWSR1, EXOSC10, FLNA, FLNB, FMR1, FTSJ3, FUS, G3BP1,
G3BP2, GAPDH, GLYR1, GNB1, GNB2, GNB4, GNL2, GNL3, GOLGA2, GSN, GTPBP4, GYG1, GYS1, H2AX, HACD3, HDAC1, HDAC2, HDAC3, HDAC9, HECTD1, HNRNPA0, HNRNPA1, HNRNPA1L2, HNRNPA2B1, HNRNPA3,
HNRNPAB, HNRNPD, HNRNPF, HNRNPK, HNRNPM, HNRNPR, HNRNPU, HNRNPUL1, HSPA1B, HSPA1L, HSPA5, HSPA8, HSPA9, HSPD1, IK, ILF2, ILF3, INTS1, IQGAP1, IQGAP2, ITPR1, JUP, KAT2B, KHDRBS1, KIF5B,
LACTB, LARP1, LARP4, LGALS7B, LUC7L3, LUZP2, LYAR, MAPK3, MAPKAPK2, MIDEAS, MKI67, MRPS9, MSH2, MTA2, MTDH, MYBBP1A, MYC, MYH14, MYH9, MYL6, MYL6B, MYO1B, MYO1C, MYO6, NAT10,
NCCRP1, NCSTN, NEDD8, NOP2, NOP56, NOP58, NOTCH1, NPM1, NSD2, NUCLEOLIN, NUMA1, NUP153, NUP160, PABPC1, PARP1, PASK, PELP1, PGAM5, PIK3C3, PIK3R4, PLEC, PML, POF1B, POP1, PPA1,
PPP1CA, PPP1CC, PPP2R2D, PRKDC, PRP4K, PSIP1, PTPRA, RANBP2, RARA, RBBP4, RBBP7, RBM14, RBM28, RBM39, RBMX, RDX, RGPD4, RPA1, RPA2, RPA3, RPL10, RPL10A, RPL11, RPL12, RPL13,
RPL13A, RPL14, RPL15, RPL17, RPL18, RPL18A, RPL19, RPL21, RPL22, RPL23A, RPL24, RPL27A, RPL28, RPL29, RPL3, RPL36, RPL36A, RPL36AL, RPL37A, RPL4, RPL5, RPL6, RPL7, RPL7A, RPL8,
RPLP0, RPN1, RPN2, RPS12, RPS13, RPS14, RPS15A, RPS16, RPS18, RPS2, RPS20, RPS23, RPS24, RPS26, RPS3, RPS3A, RPS4X, RPS6, RPS8, RPS9, RPSA, RRP12, RRP1B, RSL1D1, RUBCN,
RUBCNL, RUVBL1, RUVBL2, S100A7, S100A8, S100A9, SCYL2, SEC61B, SEPTIN7, SERPINB4, SF3B1, SFN, SFPQ, SHOC2, SLC25A5, SMARCA2, SMARCA4, SMARCB1, SMARCC1, SMARCC2, SMARCD1, SMARCD2, SMARCE1, SNRNP200, SNRPD1,
SNRPE, SPTAN1, SPTBN1, SPTLC1, SRPK1, SRPK2, SRRM1, SRRM2, SRSF1, SRSF2, SRSF3, SRSF5, SRSF6, SRSF7, STAU1, SUMO1, SUMO2, SUMO3, SUPT16H, SYNCRIP, TBL2, TCOF1, TECR, TF, TFRC,
TGFBRAP1, THEM6, THRAP3, TOP1, TOP2A, TOPBP1, TP53, TRIP12, U2AF2, U2SURP, UBAP2L, UBB, UBC, UBTF, UNC45A, UPF1, USF1, USF2, UTP3, UVRAG, VDR, VPS13D, VPS18, VPS33A, WDR18,
WDR36, WDR6, XPC, XPO1, XRCC5, XRCC6, YBX1, YBX3, YTHDF2, ZNF451, ZNF512B
